Human Gene Atlas
Homo sapiens, Enrichr library Enrichr Libraries Most Popular Genes

Set type: genes that appear most often in gene set libraries or data types
Resource: http://amp.pharm.mssm.edu/Enrichr

Genes (116):
ABCA10, ABHD2, AKAP13, ANKRD12, ASB1, ATRX, B4GALT1, BRAP, CAMSAP1, CAPN3, CASP8, CAST, CD109, CD36, CEBPD, CFAP53, CNTRL, COL16A1, COL6A1, COL6A2, CPD, CSMD1, CYP1B1, DIRAS2, DST,
DTNA, DYNC2H1, DYNLT2, DZIP1, EHBP1L1, EIF5A, EMC1, ENSA, ERAP1, ESS2, FBXW11, FGFR2, FLI1, FOSL2, GAS7, GNA11, GNAQ, HEMK1, HFE, HNRNPD, HOMER3, IDS, IGHM, IGKC, IL6ST,
ITPRID2, KDM7A, KLHDC10, LARP4, LOC100287008, MAP2K5, MCAM, MXD4, MYL4, NADK, NF1, NF2, NMT2, NTRK3, NUP210, OBSL1, OGA, PAK3, PAPOLA, PBXIP1, PDCD6, PDE4DIP, PDLIM5, PDLIM7, PDZD2,
PHACTR1, PIK3R1, PLEKHG3, POL1_HUMAN, POLR3B, PPFIA1, PPP2R1B, PRMT2IP, RELCH, RIGI, RUNX1, SAMD4A, SBF1, SCUBE3, SH3GL3, SHANK3, SIK3, SIN3B, SLCO6A1, SORBS1, SPTBN1, SRGAP2, SSX2IP, STAB2, STK38,
SUPT7L, TCAF1, TCF3, TNIK, TOMM34, TPM1, TRD, TRIM27, TRIO, TRPM3, TTC3, UBR2, USP48, WDFY3, YTHDC2, ZNF605
